# Rhinitis

Organism: Homo sapiens
Source: DisGeNET, all sources
Class: Disease or Syndrome

Score 0.3 or more (8):
IL4, RSPH4A, HNMT, HRH1, TBXA2R, CFTR, NPY, VIP

Score 0.1 to 0.3 (65):
IL13 HDC MUC5AC TNF BDNF C3 CCR3 IL1B OPA1 CCL11 FIS1 MFN1 DBH DNAH5 DNAH9 EDA ELANE DRC4 GFI1 IDUA CIITA RFX5 RFXAP RPGR SPAG1
SRP54 OFD1 RFXANK DNAH11 CCNO TCIRG1 DNAAF11 DNAH1 DNAI1 STK36 NME8 ZMYND10 HYDIN DNAAF5 CCDC40 ODAD2 DNAAF2 CFAP298 DNAI2 ODAD4 DNAL1 RSPH3 CFAP300 DRC2 RSPH1
DRC1 ODAD1 LRRC56 ODAD3 DNAAF1 EDARADD DNAAF6 DNAAF4 RSPH9 GAS2L2 CCDC39 MCIDAS DNAAF3 DNAJB13 DNAAF19

Score below 0.1, mostly text-mined (104):
- STK26 (serine/threonine kinase 26)
- ANKHD1 (ankyrin repeat and KH domain containing 1)
- ANKHD1-EIF4EBP3 (ANKHD1-EIF4EBP3 readthrough)
- NRG1 (neuregulin 1)
- SCGB1A1 (secretoglobin family 1A member 1)
- ECSCR (endothelial cell surface expressed chemotaxis and apoptosis regulator)
- FLG (filaggrin)
- IL5 (interleukin 5)
- IL17A (interleukin 17A)
- NGF (nerve growth factor)
- COPD (Pulmonary disease, chronic obstructive, severe early-onset)
- CD14 (CD14 molecule)
- GATA3 (GATA binding protein 3)
- ICAM1 (intercellular adhesion molecule 1)
- IGHE (immunoglobulin heavy constant epsilon)
- IL4R (interleukin 4 receptor)
- CXCL8 (C-X-C motif chemokine ligand 8)
- CCL5 (C-C motif chemokine ligand 5)
- STAT6 (signal transducer and activator of transcription 6)
- TRPV1 (transient receptor potential cation channel subfamily V member 1)
- EHF (ETS homologous factor)
- HPGDS (hematopoietic prostaglandin D synthase)
- AOC1 (amine oxidase copper containing 1)
- ADRB2 (adrenoceptor beta 2)
- ALB (albumin)
- AKR1B1 (aldo-keto reductase family 1 member B)
- BDKRB1 (bradykinin receptor B1)
- CD68 (CD68 molecule)
- CDC42 (cell division cycle 42)
- CSF2 (colony stimulating factor 2)
- CUX1 (cut like homeobox 1)
- CX3CR1 (C-X3-C motif chemokine receptor 1)
- CYP2D6 (cytochrome P450 family 2 subfamily D member 6 (gene/pseudogene))
- ACE (angiotensin I converting enzyme)
- EGFR (epidermal growth factor receptor)
- F2RL1 (F2R like trypsin receptor 1)
- FCER1A (Fc epsilon receptor Ia)
- FCGR2A (Fc gamma receptor IIa)
- FOXJ1 (forkhead box J1)
- FN1 (fibronectin 1)
- GSTP1 (glutathione S-transferase pi 1)
- HCLS1 (hematopoietic cell-specific Lyn substrate 1)
- HDAC1 (histone deacetylase 1)
- HGF (hepatocyte growth factor)
- HIF1A (hypoxia inducible factor 1 subunit alpha)
- HLA-A (major histocompatibility complex, class I, A)
- HLA-B (major histocompatibility complex, class I, B)
- HLA-C (major histocompatibility complex, class I, C)
- HLA-G (major histocompatibility complex, class I, G)
- HMOX1 (heme oxygenase 1)
- IFNGR1 (interferon gamma receptor 1)
- IL2RA (interleukin 2 receptor subunit alpha)
- IL2RB (interleukin 2 receptor subunit beta)
- IL3 (interleukin 3)
- IL10 (interleukin 10)
- IL12B (interleukin 12B)
- IL18 (interleukin 18)
- ISG20 (interferon stimulated exonuclease gene 20)
- LAG3 (lymphocyte activating 3)
- MBL2 (mannose binding lectin 2)
- SCGB2A2 (secretoglobin family 2A member 2)
- MTNR1A (melatonin receptor 1A)
- NFIA (nuclear factor I A)
- NOS2 (nitric oxide synthase 2)
- NT5E (5'-nucleotidase ecto)
- SERPINF2 (serpin family F member 2)
- PTGDS (prostaglandin D2 synthase)
- RNASE1 (ribonuclease A family member 1, pancreatic)
- RNASE3 (ribonuclease A family member 3)
- RPS19 (ribosomal protein S19)
- S100A7 (S100 calcium binding protein A7)
- CCL7 (C-C motif chemokine ligand 7)
- CCL13 (C-C motif chemokine ligand 13)
- CX3CL1 (C-X3-C motif chemokine ligand 1)
- TCF3 (transcription factor 3)
- TLR2 (toll like receptor 2)
- TLR4 (toll like receptor 4)
- TNFRSF1B (TNF receptor superfamily member 1B)
- UCN (urocortin)
- VEGFA (vascular endothelial growth factor A)
- ST8SIA4 (ST8 alpha-N-acetyl-neuraminide alpha-2,8-sialyltransferase 4)
- KHSRP (KH-type splicing regulatory protein)
- PCLAF (PCNA clamp associated factor)
- POSTN (periostin)
- CYSLTR1 (cysteinyl leukotriene receptor 1)
- IL24 (interleukin 24)
- KLK11 (kallikrein related peptidase 11)
- PSIP1 (PC4 and SRSF1 interacting protein 1)
- PTGDR2 (prostaglandin D2 receptor 2)
- SIGLEC7 (sialic acid binding Ig like lectin 7)
- SIT1 (signaling threshold regulating transmembrane adaptor 1)
- DBNL (drebrin like)
- FEV (FEV transcription factor, ETS family member)
- GER (Gastroesophageal reflux)
- ADAM33 (ADAM metallopeptidase domain 33)
- HAVCR2 (hepatitis A virus cellular receptor 2)
- TSLP (thymic stromal lymphopoietin)
- ORMDL3 (ORMDL sphingolipid biosynthesis regulator 3)
- SLC5A8 (solute carrier family 5 member 8)
- IFNLR1 (interferon lambda receptor 1)
- PGP (phosphoglycolate phosphatase)
- MIR17 (microRNA 17)
- WG (Wegener granulomatosis)
- MIR483 (microRNA 483)

UMLS: C0035455
